# IGF2BP3

Organism: Homo sapiens
Source: Harmonizome dataset Pathway Commons Protein-Protein Interactions
Set type: interacting protein
Association: protein-protein associations from low-throughput or high-throughput protein-protein interaction data
Measurement: association by data aggregation

insulin-like growth factor 2 mRNA binding protein 3. The protein encoded by this gene is primarily found in the nucleolus, where it can bind to the 5' UTR of the insulin-like growth factor II leader 3 mRNA and may repress translation of insulin-like growth factor II during late development. The encoded protein contains several KH domains, which are important in RNA binding and are known to be involved in RNA synthesis and metabolism. A pseudogene exists on chromosome 7, and there are putative pseudogenes on other chromosomes. [provided by RefSeq, Jul 2008] (NCBI Entrez Gene Database, 10643)

Genes (1788):
SDHB, MAGT1, LYZ, FHOD1, ZRANB2, SUGT1, YWHAQ, TARDBP, CLPX, EEF2, DNAJC9, RPL26L1, AGO1, PRP4K, NKRF, RPS3, EIF4B, PLEC, PRKCSH, RBM3, YES1, CHCHD1, DHRS2, TARS2, RPL17,
APEX1, RBM27, LSG1, GAR1, FIP1L1, RPS17, SEC24C, ACIN1, AZGP1, EIF4A1, RPS23, NAA15, CALU, NCBP2, MRPL18, MYBBP1A, AHNAK, SFN, CTNND1, DPY30, FAM91A1, P3H1, YTHDF3, PHB1, DDX1,
CTSG, PACS1, EIF4G1, LLGL2, ZC3HAV1, CGGBP1, TGM3, SND1, SNAP23, FNIP1, HMGA1, HSPA1B, TMEM214, RANBP2, CAVIN3, RPS6KA4, NOM1, MTHFD1, ARHGEF1, FASTKD2, TGM1, EP300, SF3B3, EMD, CCDC86,
ARFGEF2, CLPB, MPP2, CPSF1, SIK2, PDAP1, TOP1, RPSA, COA6, NOB1, BAG2, HEATR1, PCMT1, ACADM, SNRPD2, GPI, RBPJ, SRSF6, CPSF2, RPS21, HACD3, LIMA1, SAMHD1, DNAJB12, CNP,
PSMB5, HKDC1, ELP4, SURF4, SLC25A1, FLOT2, PRKCA, SNRPC, ZW10, NUP205, NUP88, UBE2O, ARHGEF2, CLTCL1, CCT8, EIF3M, EPS15, RPS12, LUC7L2, PRKCZ, NUP85, SMN2, HNRNPD, PCBP3, RPL29,
DYNC1H1, UFL1, TEFM, XRCC6, EIF5A2, RPS18, UBR1, THUMPD1, WDR18, RPN1, COBLL1, EXOSC1, MAP4K4, POLG2, RRS1, MIF, RAB11B, H2AC25, THOC6, ECH1, RAB35, ECPAS, POLDIP3, HEXIM1, LARP7,
KHDRBS2, NUFIP2, KEAP1, IDI1, RBBP7, OLA1, MYH9, EIF5B, BPIFC, RC3H1, BCAS2, LMNA, RPL31, LSM14B, SMARCB1, FN1, AGL, VDAC2, MRPS28, SSBP1, ISG20L2, POLR3F, RPL24, RBMS1, HSCB,
GCN1, MRPL12, KYAT3, MRPS14, SF1, MELK, MSI2, PRDX4, MRPL53, SF3B1, KIFC1, CBS, PTBP3, DNAJB11, ADIPOR1, PDCD10, CTSD, DHX36, UPF1, ASF1A, PAK1IP1, YTHDF2, VTN, TBKBP1, VARS2,
ZCCHC3, TUBA4A, AGO2, TEX10, KRT18, CALR, LUC7L, EXOSC10, ESRP2, PDIA6, GTPBP1, HSDL2, PLK1, NSMAF, DDX21, CCT4, ESYT2, HSPE1, PFKL, RFC4, GRSF1, CCT6A, IRS4, POLR1C, RPUSD2,
NIP7, POLRMT, ALDH7A1, ESCO2, XRCC5, KRT82, AFAP1, FAR1, UTP14A, DNAAF4, POLR3E, KRT8, MRPL13, KLF16, AAK1, CHMP2A, MGME1, SYNE1, TIA1, TSLIG3A, RPL14, RAE1, RARS1, FBXO22, TCF12,
LSM7, NOP2, G3BP1, KRT1, RAP1B, GSK3B, RPP38, RIF1, ATIC, CALM1, TUT4, PES1, HNRNPDL, HNRNPL, LAD1, TTC9C, LAS1L, H2BC12, ST13, PCGF1, TRIM21, SEPTIN9, STXBP3, ATP5F1D, QKI,
LAPTM4A, TUBB2A, PRPF31, WDR33, SRPRA, RSU1, DAZAP1, PABPN1, H1-1, H1-5, DSC1, UBE2N, CNOT2, SLC1A5, SSB, NFIL3, NOC2L, MVP, TBC1D2B, PPP2R2B, POFUT2, NOP53, UTP3, MAP1B, PIK3R2,
NUDT21, POLR2C, H2AJ, IMPDH2, H2AC7, CRKL, KRR1, RPS27, ARPC4, ACOT9, API5, IPO4, MTDH, HSPB1, H1-3, CACYBP, TUFM, CBFB, PURA, PUF60, CAMK1D, PRKAA1, ERC1, MRPS12, DYNC1LI2,
RPL27, ZC3H11A, TRMT61A, NPLOC4, RNF130, POP5, PRKAG2, GEMIN4, CDK4, MRPS16, PSMC1, RECQL, SMC3, STK3, DDX39B, DSC2, XRCC1, PLOD1, CCDC59, TNPO1, MRPS7, AZU1, ASF1B, DLD, IRGQ,
TMED9, DHX15, PCGF2, PRRC2C, AP2A1, SMC1A, MRPS27, HNRNPAB, POLR3A, GNL3, ALDH2, LARP4B, PSMC5, CRYZ, ERBIN, MSN, TFRC, ATP5F1A, SEC24B, ACACB, MARCKSL1, MNDA, HSD17B8, MOV10, DNTTIP2,
PPP1R3A, SRI, TOX4, SYK, H2AC12, SEC23B, UBE2M, DLST, PIGK, H2AC13, TTC27, PSPC1, CAMK2G, RPL10L, IK, EIF2S1, LGALS7B, H2BC13, DDX23, GTPBP10, DDR1, NOP14, HNRNPC, NME2, HMGN5,
POLR1A, AIMP1, KRT5, METTL1, NHP2, YWHAH, ATP5F1B, POF1B, COPB1, ACTR3, H2BC18, SERPINB4, RPS14, DYNC1I2, PRRC2A, SIK3, TK1, LSM14A, RCN1, KRT3, SF3B5, CELF2, MYL4, EEF1E1, CLIC2,
IPO5, GTF3C4, NFATC2IP, SRSF1, DDB2, ESF1, ITGB1, PSMD12, PIP, NUAK1, CMAS, SLX9, RAB7A, UTP23, NSUN2, S100A10, H1-2, CMSS1, RPS28, KRT78, LYAR, FLNB, RBM4B, EIF6, PDLIM5,
H2BC9, FOSL1, H3-3A, PPID, DHX57, YWHAE, NCOA7, MCCC2, DNAJB1, ABCD3, SNRPA1, HNRNPF, PRDX3, NAPG, JUP, SHMT2, CALD1, MRPS22, VIM, PABPC1, EPB41L5, ETV5, CAMKK2, BCL2L2-PABPN1, GSN,
IGHM, XRN2, F7, HEXIM2, PSMD11, MCM6, AGPS, RPL5, WDR62, RPS27L, LIN7C, KARS1, ACTN1, PUS1, UBA5, PKP3, USP15, BRWD1, ACTB, NUP155, RBM15, ANXA1, GPRC5A, BAG6, NISCH,
NONO, LSM6, IGF2BP2, IDS, CBX8, ARRB1, UBE2L3, IKBKE, C1QBP, PRKCB, ANK2, MRPL9, MPHOSPH10, NBN, QARS, DSG4, PSMA4, RPA3, GLUD1, SEC16A, YARS2, PUM3, BUB3, GAK, VPS35,
SYMPK, DTYMK, YBX1, DHCR24, RPS8, H1-0, RAB5C, MTHFD1L, RO60, MPG, CHAMP1, ARF6, HLF, WDR74, SERPINH1, ANXA4, NDUFA10, LDHB, MAPK14, TUBB6, NUSAP1, ALKBH5, EIF5, RPS15A, EIF4G3,
DOK1, KBTBD6, SF3B2, NARS2, RANBP6, VCP, SRPK1, EIF5A, EEF1G, MRPL41, PA2G4, EEF1D, NDUFA9, OBI1, POLG, MRPL43, DNAJC13, ADAR, TFAM, CIRBP, PSMC6, LONP1, H3-4, TFIP11, DDX39A,
DNAJA1, ACTN4, PRPF8, RPLP2, PLS3, MPO, POLR1G, ATP6V1G2, CEP135, RAD17, PABPC4, PECR, DNAJA2, GTF2B, BMI1, HSPA4L, EIF3G, SETD2, RBM22, SMC4, RTCB, PBXIP1, PTBP1, PSMA2, TJP2,
SRRT, MRPL11, POLR2E, HNRNPU, DIAPH1, SLC25A42, CNN3, ELAVL1, AMPD1, TMEM160, DCXR, PNN, H2AC20, SMCHD1, KRI1, DHX16, RPS13, GTF2I, S100A11, SLC1A3, RBM19, TUBA1C, RCC2, KRT16, EZR,
PRDX6, SUPV3L1, USP39, MPP1, SERPINB3, S100A9, ILK, MCM5, DCAF12L2, MTREX, CCT5, PPP6R3, DHX38, CORO1B, SNRPD3, ATG3, CELF1, PGAM5, EMG1, CDC42, GUCY2F, OGA, ASPH, SERPINB2, SPTAN1,
PRPF39, POP1, CHLSN, ABCF1, LARP4, RBM14, PLRG1, FLII, CAD, SRSF10, IGKV1-5, DDX50, BROX, DLX4, CDK2, SNRPE, ATAD3A, RAN, MRPS2, RNMT, SNRNP70, FGFBP1, RCBTB1, MARK3, MORF4L2,
PSMC3, PATZ1, MAZ, SMAP2, NACA, SRRM2, DDX28, HSPA1L, RPS5, HSPG2, HSPA5, SAR1A, TBL2, NIPSNAP2, PNO1, MATR3, ADNP, MRPS6, SNRNP27, SLC27A2, CNOT9, XPA, TJP1, PCBD1, SNRPG,
RNF2, PPP2CA, TTBK2, ANKFY1, TRMT61B, FTSJ3, PRPF3, BZW2, RPS26, GALE, PSMD13, AHCY, MAP4, HNRNPA2B1, TNIK, H4C6, TUBGCP3, SGPL1, S100A8, HNRNPH3, RB1, RTCA, CTPS1, NOP56, ZC3H4,
SLTM, PRH2, PRPF38B, FBXO6, MICU2, GFAP, COXFA4, GART, GLA, COPE, ZNF638, MSH6, AKR1C1, SLC25A3, SNRPD1, DSG1, SLIRP, MARCKS, MAP2, SRSF7, MYH10, U2SURP, HNRNPLL, UHRF1, H2BC11,
PPP2R1A, CHD3, NAPA, TTN, DNMT1, STRBP, CYP4Z2P, KCTD12, XPO1, DDB1, ZNF326, ERCC6L2, CHTOP, PTGES3, SNRPB2, LSM1, POP4, SRP9, WDR77, HADHA, LETM2, BPTF, POLR2A, POLR3C, CHCHD3,
MOGS, WDR11, CDK2AP1, RPL37A, LIN28B, GNAI3, MTPN, SMARCAL1, RASAL3, MARK4, EIF3H, PYCR3, CDSN, RBBP4, SREK1, NUP214, FER, TUBA1B, EXOSC6, ENO2, PLCD3, PCBP2, STX4, RPL15, NSUN4,
NAT10, FOXP1, PDCD5, FHL2, DACT1, RPL23A, CNOT1, WDFY3, ABT1, RCN2, ALDOA, VASP, EHHADH, HSPA4, MLEC, ATP2A3, ULK2, TENM3, EML4, POLB, BCKDHA, CANX, CSTB, TMED10, CDC5L,
CNBP, H2BC5, POLD1, RPL8, KPNA2, HMGB3, LRBA, RAB11FIP5, GLRX3, RUVBL1, G6PD, KRT33B, BAZ1B, CBX6, CCDC88C, EIF3E, FYTTD1, H2AC19, ZFR, TSLIG3B, KRT10, THRAP3, SPTBN1, ATP5F1C, MARS1,
DYNLL1, USP16, ALDH9A1, EIF2B3, PPAN, PATL1, NUP93, CAPRIN1, EPB41L1, BRIX1, TTLL12, ATP5PD, RPL7A, PRKAG1, HPSE, INTS3, FXR2, TXN, RCC1, TUBA1A, PCGF5, CCDC124, GIGYF1, POLR2H, DCD,
RALY, YWHAG, HNRNPA3, DDX6, NXF1, SEC31B, UNC80, NELFE, HAT1, NOP58, MRPS23, NFKB1, CDYL, SF3A1, STIP1, NBPF8, PELP1, RPS25, H1-4, SFPQ, XAB2, RBM12, ISY1, DECR2, PTCD3,
PI4KA, ANXA2, TIMM50, RPS6, TP53, STAG1, ZFP91, GSTO1, STK4, ZNF717, RPS11, PHB2, PICALM, MCF2L, UTP18, SIPA1, RBM10, COPB2, PIK3CA, PSMA6, S100A16, GMPS, TUBB1, POLR3B, KNL1,
PRKAB2, CSNK2B, FKBP3, KRT75, CLNS1A, ACAT1, SRSF5, RPS4X, YAE1, RNH1, ACTA2, RPL3, DDX54, TRIM28, SNRPA, HSP90AB1, BDH1, PRDX1, NOLC1, DSP, CNOT10, DICER1, PDIA3, NOC3L, KRT77,
NAP1L1, SMURF2, DDX24, TLN1, EPB41, RPS7, RPS19BP1, DDX3X, LGALS1, MAIP1, ALDOC, SSR4, RBM34, KRT31, CLTC, PHF5A, EDC4, HYOU1, DDX47, PSMD3, CARM1, STAU1, PDCD11, NUP98, ITGA5,
RPL10A, C19orf53, NDUFV2, RSL1D1, PCGF6, GPC6, FLG2, DDX55, SOX15, TOE1, PFN1, RFC1, EIF4A3, ZNF787, PWP1, TBK1, BUD23, NDUFA2, RPL13A, EIF4E, PSMB3, OPA1, MRPL48, MSH2, RPS4Y2,
TOPAZ1, CYP2C8, ADD1, YWHAB, AAMP, AHSA1, HDLBP, DHX30, SNW1, EEF1A1P5, GPATCH4, CKAP5, HS2ST1, DYNC1LI1, FERMT3, PUS7, RPF2, TARS1, SRSF9, RBM42, GTF3C2, RPLP1, TMEM109, KRT7, IMP3,
SUB1, ILF2, PSMB2, DNAJC10, PRKCD, SF3B4, MTFMT, CMYA5, H2AZ2, MRE11, RPL37, NDUFAF4, ZC3H15, RBM4, LAMA5, PGK1, DIMT1, ANKRD30B, ASCC3, HNRNPUL1, GPC4, PAXBP1, EEF1B2, LGALS3BP, RPL34,
RPP30, AUH, SRPRB, RPS19, TFG, SEC61B, BCAP31, VCL, WWOX, CNOT7, CWF19L1, HNRNPH1, CAPZB, PAIP2, EXOSC7, MRPL47, AP2M1, STRAP, CEBPZ, RFC3, CPT1A, PCID2, KIDINS220, CHD4, CNOT6L,
SDHA, RUVBL2, KRT35, PSMC4, CPM, CTSA, QPCTL, NME4, MRPS26, TAGLN2, CAND1, H2AC1, EIF2S2, PRPS2, GEMIN2, CPNE1, NIF3L1, RPL30, HSP90B1, RPS29, AURKA, TECR, FTO, H3C2, MAP3K11,
RAB3GAP2, LRRC47, SLC3A2, MRPL16, H1-10, IQGAP1, CBR3, MRPS34, PRMT1, HP1BP3, WDR5, PTCD1, AFDN, RRP1, ITGA4, PDIA4, PHGDH, CSDE1, RPL19, AKAP1, ZNF33B, DUS3L, BMP2K, PNKP, KRT2,
ALDH3A2, MRPL22, NELFA, SPR, NQO2, ESYT1, DDX5, TANK, GAPDH, DDRGK1, STOML2, LRRC59, PEG3, VPS26A, ZFP36, KRT76, SRP14, METTL16, TMED2, H2BC12L, TCP1, AURKB, RPL12, AP2B1, CAT,
RPL36A, CUL3, ATP1A2, RPS15, HSPA7, SEC23A, HLA-B, DDX27, ATP5PB, KRT9, KRT19, MGMT, SERPINB13, CAP1, GTF3C5, EPRS1, CLIC5, KRT6A, HNRNPA0, STK10, HDAC1, VSIG8, NUMA1, MRM1, HNF4A,
TRIM25, MCM3, EXOSC9, SLC25A5, RAB33B, TPM3, ARF1, CSNK2A1, C8orf33, NME1, SRSF11, NIPSNAP1, GANAB, GABARAPL2, TAF15, RPS16, CAMK2D, RPL28, PDXK, YWHAZ, GEMIN5, RING1, DECR1, ATP2A2, RAMAC,
TSLIG3C, ATG2B, AGBL1, RPL23, KIF2A, RPL13, NARS1, PKN1, MZT2B, KRT24, RPL10, APOBEC3C, PSMD2, ITGAV, RNASE3, TNRC6B, ACLY, CORO1C, DUT, EIF4H, MRPS15, POLR3D, PCBP1, PRKCI, ENO1,
MRPS31, LLGL1, PRPH, TRMT112, IGHG2, PYCR2, TRUB2, ZNF33A, HMGB2, ACTG1, PFN2, EWSR1, EIF3A, RPL35A, ATP5PO, ANXA7, NBR1, MACF1, RAB39A, EEF1A2, SIRT7, KANK2, NEK9, BAG4, RBM12B-AS1,
ACTC1, ZC3HAV1L, GUF1, LIG3, PNPLA6, RBM26, SRSF4, RAB1A, PRMT5, GMPPA, CPSF6, AIMP2, LARS1, KDM1A, HSPD1, MCM2, HSPA9, PARP2, FUBP3, MLF2, POLR2I, PCGF3, DNAJB2, PSME3, RFC5,
CSTA, CCT3, KRT13, H2AC14, LUC7L3, USP10, SUPT16H, EIF3B, GYS1, PIK3R1, H2BC17, CCAR1, TSN, KIF20B, GSK3A, MRPL24, PIK3R3, CCT2, DDX46, RPL38, HNRNPK, PRKDC, RPL36, ME2, ZMYM2,
RBM28, CSTF3, PUM1, A1CF, EIF3D, PIP4K2A, AP2A2, ASCC2, ECSIT, NELFCD, DOK7, AARS1, PDLIM7, TUBB4B, UBAP2L, MDM2, CENPV, MRPS9, TSR1, FLOT1, RTL9, YBEY, GM2A, PPP1CC, AZI2,
HSPA6, G3BP2, SDF2L1, RANGAP1, STOM, LCP1, LSM12, GTF3C3, EIF3K, KRT80, PRKRA, CBX3, SNRPF, RPL22, EIF3C, PAFAH1B2, SPAG9, MRPS18B, RAB15, SF3A3, LANCL1, EPDR1, GYG1, UBA52, PRDX2,
ADD3, HNRNPUL2, PABPC3, MYC, SMTN, ERLIN2, EBNA1BP2, EFTUD2, AFG3L2, KTN1, SCRIB, RPS10, POLR1E, PRKACA, CNOT3, ZNF510, USP7, SLC25A4, H2BC15, EIF2B2, PRPF19, RPL7, GTPBP4, POLR2B, DHX37,
LSM4, TNK1, YTHDC2, CYC1, TRIM56, GTF2E1, PARP1, AKAP8, EIF2AK2, RBBP6, RPL27A, SUPT5H, APOBEC3B, DDX3Y, RPS3A, PSMA5, RAP2B, EXOSC2, MYL6, TMC1, DDX20, PGD, HSPH1, ARPC3, KPNB1,
C18orf32, AARD, LLPH, CNOT12, PPP1CA, MRPL40, TFB2M, KRT71, MEPCE, MARK2, FSCN1, DDX56, RPL7L1, ATG4B, HADHB, H2BC21, HSPA8, PGAM2, ATP5MF, DBR1, LIN28A, CFL1, SERBP1, DKC1, WBP2,
GSTK1, DLAT, RPL21, DDX17, SH3BP4, MDN1, UBR5, HNRNPH2, H2AC6, PPA1, SDAD1, ULK3, ERH, U2AF1, RUNX1, TRIM45, PPIA, BCLAF1, WDR45B, PFKP, PKM, RXRB, EEF1A1, EIF3F, SRSF2,
PLOD3, FLNA, COMT, AKAP8L, GABARAP, EPN1, BANF1, NCOR2, HSD17B12, COPS5, DARS1, RPLP0, PKN2, SSR1, PAICS, H2BC3, EXOSC5, ACOX1, PCNA, ETV3, PEBP1, EP400, YBX3, HDAC11, CNOT8,
TSLIG2, HRNR, RPL32, DIS3L2, PRKAA2, IFI16, DNAJB6, SNRNP200, RPS4Y1, ACTBL2, H2BC14, DGAT2L7P, CPSF7, NDUFAF3, EIF3I, PTK2B, ARL2, METTL17, DDX18, GPKOW, LRRC15, WRNIP1, RCOR2, ATP5MG, RPN2,
NDUFS3, QPCT, MRTO4, IMMT, EIF2S3, PIM1, RPS6KA6, NUDT16L1, MRPL38, MAPK8, PHLDB2, DNAJA3, GDI2, CLTB, PDCD6, CALML5, P4HB, DDOST, SEC22B, ZCCHC8, H2BC26, NUCLEOLIN, STBD1, KRT14, NABP2,
VPS28, ATAD3B, NUDT1, GABARAPL1, IGF2R, PYGL, FARSB, LTV1, KRT6C, GARS1, RPS6KA1, SART1, DDX42, TKT, AHDC1, MRPS35, SON, RAC1, TPR, HMGB1, SMARCC1, DAP3, FASN, PDHB, THBS1,
DGKZ, CALCOCO2, SCAF4, RBM17, RPA2, NEDD4, TNK2, SRSF3, FAM120A, ACOT13, HPRT1, PSMD4, RNASEH1, TBC1D15, RBMS2, UTP6, HNRNPR, NOC4L, CCT7, NAP1L4, YLPM1, GNL2, PSMG1, MRPS17, GTF3C1,
SYNE2, SMU1, PSMG2, NCBP1, CTCF, PSMB1, RDX, PHC2, RBMXL2, DAB2, CAMSAP3, AIFM1, PPP1R10, PPP6R1, FDFT1, CSTF2, RRBP1, SMARCC2, LRPPRC, PML, NMT1, PRPF6, SYNCRIP, LARP1, FLCN,
SLC25A6, PIK3CB, PSMB4, TFPI, TRA2B, SMARCA4, CHAF1A, CDK3, MYL12B, EPPK1, NUP153, FBL, GCFC2, PRKAB1, ARG1, TP53BP1, ATP6V1B2, FARP1, KRT15, NOP9, HNRNPA1, PDF, KRT6B, CNN2, RPL18A,
CKB, CAPZA1, ZYX, NPM1, ERI1, TRMT6, TRIM29, ATG16L1, TF, TUBB, WDR6, EXOSC3, SET, FEN1, PTRH2, LSM2, KRT17, ANP32A, KRT85, GOLGB1, KHSRP, CNOT11, RPL18, MICU1, BYSL,
CSTF1, STON2, UTP4, DNAH1, PEG10, HHIP, HDAC6, ATG7, NECAP2, GSTP1, PDPK1, UBC, HNRNPM, PRPF4, PPL, TTF2, TRA2A, ALDH1B1, RFC2, H2BC7, DIS3, LGMN, CAVIN1, CSE1L, RPS6KA3,
DHX9, PPP3CB, RACK1, RPL4, ZMYM4, NOA1, RPL11, SEPTIN2, PSMC2, RTRAF, PKP1, CKAP4, IARS1, YTHDF1, HSP90AA2P, NEFH, YBX2, U2AF2, PHIP, ZC2HC1A, CEP350, HJURP, MYCBP2, GTF2E2, ACACA,
FMR1, RPS2, ASAH1, ALYREF, MAPRE1, NAA38, IGF2BP1, ILF3, SLK, FAU, HSP90AA1, TSR2, HSD17B4, FUBP1, IKZF1, H2AC4, TPI1, HSD17B10, SNU13, LSM3, MAX, RPL35, NDUFA5, KCNH2, HUWE1,
ANP32B, PSMD1, SART3, SEC24A, HARS1, RPA1, EPB41L2, RBMX, GRWD1, SCML2, PSMA7, DPF2, FUS, COPA, KHDRBS1, ATAD2, LASP1, BMS1, TRAP1, FXR1, MDH2, WDR36, NOP16, RPS9, CSNK1A1,
RRP12, ALB, H2BC1, DRG1, HARS2, LARP1B, TRMT2A, NUP133, LAMB2, RPTN, MRPL15, KRT4, CLIC1, GRB7, RBM39, LDHA, MSH3, IPO7, ATXN2L, TGM2, RPL6, NUP210, TIAL1, SPATS2L, RPL26,
SNRPB, EIF3L, RPS20, RC3H2, LIN7A, NCAPD3, NELFB, RPS24, SQSTM1, RAB10, EXOSC4, VAPA, NDUFS2

Link: http://www.ncbi.nlm.nih.gov/gene/10643
